# GOBP_POSITIVE_REGULATION_OF_VIRAL_LIFE_CYCLE

Organism: Mus musculus
Source: MSigDB 2026.2.Mm, GO biological process

positive regulation of viral life cycle

Members (24):
- Axl (AXL receptor tyrosine kinase)
- Bsg (basigin)
- Cd209a (CD209a antigen)
- Cd209c (CD209c antigen)
- Cd209e (CD209e antigen)
- Cd4 (CD4 antigen)
- Cd74 (CD74 antigen (invariant polypeptide of major histocompatibility complex, class II antigen-associated))
- Clec4g (C-type lectin domain family 4, member g)
- Fmr1 (fragile X messenger ribonucleoprotein 1)
- Furin (furin, paired basic amino acid cleaving enzyme)
- Hmgb1 (high mobility group box 1)
- Kpna2 (karyopherin subunit alpha 2)
- Kpna6 (karyopherin subunit alpha 6)
- Lgals1 (lectin, galactose binding, soluble 1)
- P4hb (prolyl 4-hydroxylase, beta polypeptide)
- Smpd1 (sphingomyelin phosphodiesterase 1, acid lysosomal)
- Tmprss2 (transmembrane protease, serine 2)
- Tmprss4 (transmembrane protease, serine 4)
- Trim11 (tripartite motif-containing 11)
- Trim38 (tripartite motif-containing 38)
- Tsg101 (tumor susceptibility gene 101)
- Tyro3 (TYRO3 protein tyrosine kinase 3)
- Vps37b (vacuolar protein sorting 37B)
- Vps4a (vacuolar protein sorting 4A)

Exact source: GO:1903902
